Organism: Homo sapiens
Source: Harmonizome dataset GeneRIF Biological Term Annotations
Set type: biological term
Association: gene-biological term associations from literature-supported statements describing functions of genes
Measurement: association by literature curation

Genes (36):
APOB, APOE, BMP4, BRCA1, CELSR1, CFL1, CHKA, CUBN, CYP26A1, DHFR, FOLH1, HK1, ITPK1, LEPR, MTHFD1, MTHFR, MTR, MTRR, NAT1, NNMT, NOS3, PAX3, PCMT1, PCYT1A, PDGFRA,
PON1, PRKCA, PRKCB, PTCH1, SCRIB, SLC19A1, SLC2A1, TBXT, TRDMT1, TXN2, UCP2

Set: spina
